Granulomatosis
Homo sapiens, Enrichr library DisGeNET

Set type: genes associated with a disease
Resource: https://www.disgenet.org

Genes (10):
- CTLA4 (cytotoxic T-lymphocyte associated protein 4)
- CYBA (cytochrome b-245 alpha chain)
- CYBB (cytochrome b-245 beta chain)
- HLA-DPB1 (major histocompatibility complex, class II, DP beta 1)
- NCF1 (neutrophil cytosolic factor 1)
- NCF2 (neutrophil cytosolic factor 2)
- NOD2 (nucleotide binding oligomerization domain containing 2)
- PRTN3 (proteinase 3)
- PTPN22 (protein tyrosine phosphatase non-receptor type 22)
- WG (Wegener granulomatosis)
